Relations of Homo sapiens GOLIM4 in curated interaction databases, through Pathway Commons

GOLIM4 interacts with AP4E1 (IntAct/BioGRID) [PMID 26496610]; AP4S1 (IntAct/BioGRID) [PMID 26496610]; ATF1 (BioGRID) [PMID 25192599]; ATP2A1 (BioGRID) [PMID 33961781]; ATP2B2 (IntAct/BioGRID) [PMID 28514442, 33961781]; ATP6AP2 (IntAct/BioGRID) [PMID 26496610]; B3GAT3 (IntAct/BioGRID) [PMID 26186194, 28514442, 33961781]; BATF3 (IntAct/BioGRID) [PMID 28514442, 33961781]; BCAP31 (BioGRID) [PMID 33961781]; BRCA1 (BioGRID) [PMID 34591612]; C3orf52 (BioGRID) [PMID 33961781]; C9orf78 (BioGRID) [PMID 35241646]; CD79B (IntAct/BioGRID) [PMID 28514442, 33961781]; CDC42 (IntAct/BioGRID) [PMID 26496610]; CEP43 (IntAct/BioGRID) [PMID 26496610]; CNPY3 (BioGRID) [PMID 36966971]; COL1A1 (IntAct) [PMID 26848503]; CSGALNACT2 (IntAct/BioGRID) [PMID 28514442, 33961781]; CSTL1 (BioGRID) [PMID 33961781]; CTLA4 (BioGRID) [PMID 33961781]; CUL4B (BioGRID) [PMID 30945288]; DCAF12 (IntAct/BioGRID) [PMID 28514442, 33961781]; DDX5 (BioGRID) [PMID 22939629]; EFTUD2 (BioGRID) [PMID 28515276]; EIF2B5 (BioGRID) [PMID 33961781].
GOLIM4 interacts with ELAVL1 (BioGRID) [PMID 19322201]; EPHA2 (IntAct/BioGRID) [PMID 26496610, 33961781]; ESR1 (IntAct/BioGRID) [PMID 31527615]; FCGRT (IntAct/BioGRID) [PMID 28514442, 33961781]; FUS (BioGRID) [PMID 25192599]; FUT1 (IntAct/BioGRID) [PMID 28514442, 33961781]; GDPD5 (IntAct/BioGRID) [PMID 28514442, 33961781]; GOLPH3 (BioGRID) [PMID 34473204]; GOLPH3L (BioGRID) [PMID 34473204]; GOLT1B (IntAct/BioGRID) [PMID 26496610]; HAUS7 (IntAct/BioGRID) [PMID 26186194, 28514442, 33961781]; HLA-DPA1 (IntAct/BioGRID) [PMID 26186194, 28514442, 33961781]; HNF4A (BIND) [PMID 14988562]; HSPA8 (BioGRID) [PMID 32687490]; IQGAP1 (IntAct/BioGRID) [PMID 26496610]; ITFG1 (BioGRID) [PMID 25437307]; KCNA2 (BioGRID) [PMID 33961781]; KCNS3 (IntAct/BioGRID) [PMID 28514442, 33961781]; KRAS (IntAct/BioGRID) [PMID 26496610]; LMBR1L (BioGRID) [PMID 31073040]; MCOLN2 (BioGRID) [PMID 33961781]; MDFI (BioGRID) [PMID 33961781]; MMGT1 (IntAct/BioGRID) [PMID 26496610]; MRAP2 (IntAct/BioGRID) [PMID 28514442, 33961781]; NRSN1 (BioGRID) [PMID 33961781].
GOLIM4 interacts with NTRK1 (BioGRID) [PMID 25921289]; OCRL (IntAct) [PMID 25107275]; PARD6B (IntAct/BioGRID) [PMID 26496610]; PBXIP1 (BioGRID) [PMID 33961781]; PCDHB1 (BioGRID) [PMID 33961781]; PIGN (BioGRID) [PMID 33961781]; POMK (IntAct/BioGRID) [PMID 26186194, 28514442, 33961781]; PRTN3 (BioGRID) [PMID 33961781]; PTPN1 (IntAct/BioGRID) [PMID 26496610, 27880917]; PTPN2 (IntAct/BioGRID) [PMID 27880917]; PTPN4 (IntAct/BioGRID) [PMID 27880917]; PTPRO (BioGRID) [PMID 27432908]; PTPRU (IntAct/BioGRID) [PMID 28514442, 28675297, 33961781]; RAET1E (IntAct/BioGRID) [PMID 28514442, 33961781]; RAMP3 (BioGRID) [PMID 33961781]; RANBP9 (BioGRID) [PMID 35833506]; RNF4 (BioGRID) [PMID 29180619]; RPS6KL1 (IntAct/BioGRID) [PMID 32707033]; SAAL1 (BioGRID) [PMID 33961781]; SIDT2 (BioGRID) [PMID 33961781]; SLC39A4 (IntAct/BioGRID) [PMID 26186194, 28514442, 33961781]; SLC39A8 (BioGRID) [PMID 33961781]; SPACA1 (IntAct/BioGRID) [PMID 26186194, 28514442, 33961781]; SYNE4 (IntAct/BioGRID) [PMID 26186194, 28514442, 33961781]; TGOLN2 (BioGRID) [PMID 35696571].
GOLIM4 interacts with TMEM106B (BioGRID) [PMID 33545068]; TMEM130 (BioGRID) [PMID 33961781]; TMEM179B (BioGRID) [PMID 33961781]; TMEM59 (BioGRID) [PMID 33961781]; TMEM74 (BioGRID) [PMID 33961781]; TNIP2 (BioGRID) [PMID 27609421]; TRDN (IntAct/BioGRID) [PMID 28514442, 33961781]; TRIM67 (BioGRID) [PMID 36215168]; TTYH1 (BioGRID) [PMID 33961781]; TXN2 (BioGRID) [PMID 22939629]; UST (IntAct/BioGRID) [PMID 28514442, 33961781]; VAPA (IntAct/BioGRID) [PMID 26496610]; VIRMA (BioGRID) [PMID 29507755]; VPS50 (IntAct/BioGRID) [PMID 26496610]; ZNF598 (BioGRID) [PMID 28685749]; ZRANB1 (BioGRID) [PMID 35944360].